# stem cell differentiation

Organism: Homo sapiens
Source: miEAA, miRPathDB GO Biological process mature

microRNAs (27):
- hsa-miR-214-3p
- hsa-miR-186-5p
- hsa-miR-218-5p
- hsa-miR-223-3p
- hsa-miR-138-5p
- hsa-miR-145-5p
- hsa-miR-199b-5p
- hsa-miR-451a
- hsa-miR-200a-3p
- hsa-miR-27a-3p
- hsa-miR-181a-5p
- hsa-miR-29b-3p
- hsa-miR-9-5p
- hsa-miR-9-3p
- hsa-miR-203a-3p
- hsa-miR-491-5p
- hsa-miR-378a-3p
- hsa-miR-34a-5p
- hsa-miR-200c-3p
- hsa-miR-331-3p
- hsa-miR-324-5p
- hsa-miR-518c-3p
- hsa-miR-219a-5p
- hsa-miR-206
- hsa-miR-199a-5p
- hsa-miR-4782-3p
- hsa-miR-34c-5p
